Organism: Homo sapiens
Source: Probes & Drugs

Targets (10):
- ABCB11 (ATP binding cassette subfamily B member 11): cellular pActivity 5.7
- ABCC2 (ATP binding cassette subfamily C member 2): cellular pActivity 4.95
- ABCC3 (ATP binding cassette subfamily C member 3): cellular pActivity 4.08
- ABCC4 (ATP binding cassette subfamily C member 4 (PEL blood group)): cellular pActivity 4.02
- FKBP1A (FKBP prolyl isomerase 1A): inhibitor; drug target
- KCNE1 (potassium voltage-gated channel subfamily E regulatory subunit 1): cellular pActivity 4.0
- KCNQ1 (potassium voltage-gated channel subfamily Q member 1): cellular pActivity 4.0
- MLST8 (MTOR associated protein MLST8): biochemical pActivity 10.3; cellular pActivity 10.15
- MTOR (mechanistic target of rapamycin kinase): inhibitor; biochemical pActivity 8.7; cellular pActivity 8.3
- RPTOR (regulatory associated protein of MTOR complex 1): biochemical pActivity 10.3; cellular pActivity 10.15

Compound: EVEROLIMUS
